Organism: Xenopus tropicalis
Source: Alliance of Genome Resources disease annotations
Evidence codes: IEA electronic annotation

Associated genes (1):
- MGC75752 (uncharacterized protein MGC75752): implicated via orthology, IEA based on FTL (Hsa)

Disease: neurodegeneration with brain iron accumulation 3
A neurodegeneration with brain iron accumulation that has material basis in autosomal dominant inheritance of mutation in the FTL gene on chromosome 19q13.33.
Identifier: DOID:0110737
Synonyms: adult basal ganglia disease; basal ganglia disease, adult-onset; ferritin-related neurodegeneration; hereditary ferritinopathy; NBIA3; neuroferritinopathy
Parent terms: is a autosomal dominant disease; is a neurodegeneration with brain iron accumulation
